# ZNF616 (zinc finger protein 616)

Organism: Homo sapiens
Source: ChEA3 tissue library, circulatory
Content: genes co-expressed with the factor in samples of this tissue

Co-expressed genes (300):
ZNF221, PARG, USO1, ZNF484, AASDH, TBC1D23, ELP2, SEC23A, TP53BP1, SKIC3, MSANTD4, TRAPPC11, HLTF, ZNF841, AGGF1, VPS41, ZDBF2, AL109923.1, COPB2, STXBP5, ANKIB1, DYNC2H1, RGPD8, SNX14, ZNF805,
MED23, ZNF625, CAND1, GOPC, FBXO38, IFT70A, ZNF845, DDX50, APLF, SCAMP1, TRIM23, ZRANB1, WDR48, SEL1L, TTC21B, BTAF1, PGM3, RPS6KC1, FAM114A1, RAB3GAP2, ZNF148, ZFYVE9, MAN1A2, IBTK, CEP120,
BIVM-ERCC5, ZZZ3, FBXO8, ARHGAP12, USP9X, KDM5A, ZNF417, ASCC3, ZNF322, LMAN1, TBCK, HCFC2, NBAS, SOCS6, SNX25, DHX40, HBS1L, ZNF45, UBR2, MIB1, PIBF1, ZNF112, ZNF420, SLC30A5, HECTD1,
LTN1, ASAH2B, STAG1, DSE, CHD6, ANKMY2, CPD, HEATR5A, UGGT2, AC096949.1, ADAMTS6, EIF2AK3, WDR89, AC090094.1, SERINC1, BBS7, RAB3GAP1, TTC3, IMPACT, AC026348.1, COG6, ZSCAN23, TRAPPC8, TOGARAM1, CCNT1,
ZBTB1, ZNF761, SBNO1, WDFY1, ZNF184, TUT7, EXOC4, SLC30A9, GIGYF2, DOP1A, LRP6, TMEM263, BBX, GNAI3, ZBED6, SRGAP2C, SEC31A, RPGRIP1L, ARFGAP3, VIRMA, P4HA1, ZNF514, PRICKLE2, APPBP2, EIF4A2,
RP11-170N16.2, ZNF252P, MSH3, TVP23B, TNKS, SLC39A10, SUCO, TMX2P1, ABCA1, EIF4B, KLHL9, ADAM10, TRIQK, ZBTB41, ZNF132, HPS3, CCPG1, UTP14C, MIA3, ZNF737, PTPN13, DMXL1, PANX1, ARFIP1, FAM114A2,
RIMBP3, ZRANB3, UBA6, KLHL11, AP3B1, DSTYK, VPS50, RP11-467J12.3, ZSCAN20, ZNF160, CLINT1, PRKD3, ACTR8, BBS9, AZIN1, EPRS1, SH3YL1, COG3, LSM1P1, ZNF12, PRKCI, RP11-611O2.3, ZNF343, WARS2, ATMIN,
TRPC1, MARCHF7, EXOC1, WDR11, BBS12, ERCC6L2, TRIP11, ZNF461, FAT1, RYK, EFR3A, XPOT, ZNF607, ERCC6, POFUT3, DPYD, INVS, ZNF25, POT1, SPART, ZNF354C, ZNF260, RP11-231C18.3, GALK2, MAPK6,
GFPT1, ZMYND11, LARS1, BCAT1, ITGAV, AC004945.1, MAP2K4, FBXW11, HDLBP, RIC1, ZNF510, YPEL4, ZBTB38, FSBP, OXR1, RP11-296O14.2, EDEM3, SMG1P6, PTGFR, SCRN3, STAM2, CDK13, TBC1D31, STT3B, DARS1,
DPYSL2, RP11-635N19.2, RNF14, ZNF816, ZSCAN29, FRS2, ENTPD7, TRIM2, FNDC3B, MKRN5P, ZNF304, UFL1, RELCH, IFT80, IARS1, GNE, ERGIC2, SCFD1, EDRF1, RNF20, ATF2, TCP11L2, WDR5B, RHOT1, PEX1,
BBS10, ZNF627, NXPE1, TMEM39A, ZFP28, PMS2, RP11-81B10.2, GLS, NR3C1, TAF2, ETAA1, FBXL5, PSEN1, RP11-317B17.4, HBP1, RP11-210N13.1, SLC25A46, IFT88, APC, SAR1A, FRMD6, KIDINS220, RP11-263K4.1, TAS2R31, ZNF281,
DZIP1, ZNF565, TRUB1, ZNF143, HDAC8, LRRC49, UFSP2, GRIA3, SPICE1, MFN1, CDH11, RNGTT, DDR2, TMED10, UBR1, EFCAB7, FAM149B1, ALDH8A1, AP4E1, AC007312.3, RP11-244H3.4, PPP1R12A, RP4-620E11.4, JRKL, RP11-47F1.1
